Gene set: mitochondria morphology variant WBPhenotype:0001401
Species: Caenorhabditis elegans
Database: WormEnrichr library Phenotypes WormBase 2018
Set type: genes associated with a phenotype

Genes (117):
- immt-1 (MICOS complex subunit MIC60-1)
- unc-76 (MitMem_reg domain-containing protein;UNC-76)
- pgs-1 (CDP-diacylglycerol--glycerol-3-phosphate 3-phosphatidyltransferase)
- rol-1 (Nematode cuticle collagen N-terminal domain-containing protein)
- pat-4 (Integrin-linked protein kinase homolog pat-4)
- unc-77 (Sodium leak channel NALCN)
- tra-3 (Calpain-5)
- unc-51 (Serine/threonine-protein kinase unc-51)
- ints-6 (VWFA domain-containing protein)
- egl-9 (Hypoxia-inducible factor prolyl hydroxylase)
- dve-1 (Homeobox protein dve-1)
- spg-7 (AFG3-like protein spg-7)
- lpl-1 (Octanoyl-)
- sel-10 (F-box/WD repeat-containing protein sel-10)
- unc-97 (LIM domain-containing protein unc-97)
- Y47G6A.15 (DUF148 domain-containing protein)
- lin-29 (C2H2-type domain-containing protein;Zinc finger transcription factor lin-29)
- unc-112 (Protein unc-112)
- unc-22 (Twitchin;non-specific serine/threonine protein kinase)
- zyx-1 (Zyxin)
- mup-2 (Troponin T)
- dim-1 (Disorganized muscle protein 1)
- misc-1 (Mitochondrial 2-oxoglutarate/malate carrier protein)
- gop-3 (SAM50-like protein gop-3)
- ina-1 (Integrin alpha ina-1)
- rol-3 (Protein roller-3)
- cox-5B (COX5B-domain-containing protein)
- rab-10 (Ras-related protein Rab-10)
- sqt-3 (Collagen triple helix repeat protein;Cuticle collagen 1)
- rol-6 (Cuticle collagen rol-6)
- egl-4 (cGMP-dependent protein kinase;cGMP-dependent protein kinase egl-4)
- etfa-1 (putative electron transfer flavoprotein subunit alpha, mitochondrial)
- unc-120 (Serum response factor homolog)
- pan-1 (P-granule-associated novel protein 1)
- F45H10.2 (Cytochrome b-c1 complex subunit 8)
- gcn-2 (Eukaryotic translation initiation factor 2-alpha kinase gcn-2)
- unc-26 (Synaptojanin)
- clp-6 (Calpain catalytic domain-containing protein)
- unc-85 (putative histone chaperone asf-1)
- unc-96 (CRE-UNC-96 protein)
- vab-10 (Calponin-homology (CH) domain-containing protein;GAR domain-containing protein;Microtubule-actin cross-linking factor 1;Nesprin-1;Spectrin beta chain)
- unc-82 (Protein kinase domain-containing protein)
- unc-53 (Adapter protein unc-53;Calponin-homology (CH) domain-containing protein)
- drp-1 (Dynamin-1-like protein drp-1)
- icln-1 (Methylosome subunit pICln)
- pat-2 (Integrin alpha pat-2)
- mrpl-44 (Large ribosomal subunit protein mL44)
- cdc-42 (Cell division control protein 42 homolog)
- itr-1 (Inositol 1,4,5-trisphosphate receptor itr-1)
- hsp-60 (Chaperonin homolog Hsp-60, mitochondrial;Heat shock protein 60)
- unc-78 (Actin-interacting protein 1)
- haf-1 (HAlF transporter (PGP related))
- C30H6.9 (Altered inheritance of mitochondria protein 36, mitochondrial)
- daf-2 (Insulin-like receptor subunit beta;Protein kinase domain-containing protein;receptor protein-tyrosine kinase)
- mup-4 (Transmembrane matrix receptor MUP-4)
- eat-18 (uncharacterized protein)
- unc-89 (Muscle M-line assembly protein unc-89)
- immt-2 (MICOS complex subunit MIC60-2)
- F32F2.4 (HutD family protein)
- pdr-1 (E3 ubiquitin-protein ligase parkin;RBR-type E3 ubiquitin transferase;Ubiquitin-like domain-containing protein)
- gas-1 (putative NADH dehydrogenase)
- hach-1 (3-hydroxyisobutyryl-CoA hydrolase, mitochondrial)
- lsy-22 (STI1 domain-containing protein)
- fbxl-3 (Putative RNA-binding protein EEED8.10)
- clp-7 (Calpain catalytic domain-containing protein)
- unc-60 (Actin-depolymerizing factor 2)
- unc-41 (Putative stoned B-like protein)
- unc-43 (Calcium/calmodulin-dependent protein kinase II association-domain domain-containing protein;Calcium/calmodulin-dependent protein kinase type II)
- eat-6 (Sodium/potassium-transporting ATPase subunit alpha)
- unc-64 (Syntaxin-1A homolog)
- egl-30 (Guanine nucleotide-binding protein subunit alpha)
- ced-9 (Apoptosis regulator ced-9)
- ire-1 (Serine/threonine-protein kinase;non-specific serine/threonine protein kinase)
- crls-1 (Cardiolipin synthase (CMP-forming))
- lact-9 (Beta-lactamase-related domain-containing protein)
- ubl-5 (Ubiquitin-like protein 5)
- unc-46 (Lysosome-associated membrane glycoprotein 5)
- hsp-6 (Heat shock protein hsp-6)
- unc-7 (Innexin;Innexin unc-7)
- nhr-49 (NR LBD domain-containing protein;Nuclear hormone receptor family member nhr-49)
- iscu-1 (NIF system FeS cluster assembly NifU N-terminal domain-containing protein)
- uig-1 (PH domain-containing protein;Protein vav)
- fzo-1 (Transmembrane GTPase fzo-1)
- moma-1 (MICOS complex subunit MIC27)
- eat-3 (Dynamin-like GTPase OPA1, mitochondrial)
- unc-79 (Uncoordinated protein 79)
- unc-25 (Glutamate decarboxylase;Glutamate decarboxylase 1)
- deb-1 (Vinculin)
- dnj-27 (DnaJ homolog subfamily C member 10;Thioredoxin domain-containing protein)
- unc-31 (Calcium-dependent secretion activator)
- lpd-8
- mask-1 (Ankyrin repeat and KH domain-containing protein mask-1;K Homology domain-containing protein)
- pink-1 (Serine/threonine-protein kinase pink-1, mitochondrial)
- chch-3 (MICOS complex subunit MIC19)
- asg-2 (putative ATP synthase subunit g 2, mitochondrial)
- egl-6 (G-protein coupled receptors family 1 profile domain-containing protein)
- clp-1 (Calpain clp-1)
- clp-4 (Calpain clp-4)
- atn-1 (Alpha-actinin, sarcomeric)
- egl-3 (Neuroendocrine convertase 2)
- mrpl-12 (Mitochondrial Ribosomal Protein, Large)
- pat-6 (Paralyzed arrest at two-fold protein 6)
- egl-20 (Protein Wnt)
- letm-1 (Mitochondrial proton/calcium exchanger protein)
- nuaf-3 (NADH dehydrogenase)
- phb-2 (Mitochondrial prohibitin complex protein 2)
- unc-62 (Homeobox protein unc-62)
- clpp-1 (ATP-dependent Clp protease proteolytic subunit 1, mitochondrial)
- tln-1 (FERM domain-containing protein;I/LWEQ domain-containing protein;Talin central domain-containing protein)
- unc-61 (Septin;Septin-type G domain-containing protein)
- ifa-3 (Intermediate filament protein ifa-3)
- unc-52 (Basement membrane proteoglycan;Basement membrane-specific heparan sulfate proteoglycan core protein;Ig-like domain-containing protein)
- mrpl-42 (Large ribosomal subunit protein mL42)
- klf-3 (Kruppel-like factor 3)
- unc-9 (Innexin;Innexin unc-9)
- lev-10 (CUB domain-containing protein)
- pat-3 (Integrin beta pat-3)
